low-density lipoprotein particle receptor binding (GO:0050750)
Homo sapiens, miEAA, GO Annotations indirect mature

microRNAs (493):
hsa-miR-1236-3p hsa-miR-215-5p hsa-miR-6756-5p hsa-miR-138-2-3p hsa-let-7c-3p hsa-miR-3163 hsa-miR-588 hsa-miR-199a-5p hsa-miR-1470 hsa-miR-195-5p hsa-miR-6732-5p hsa-miR-3915 hsa-miR-6846-5p hsa-miR-4721 hsa-miR-7160-5p hsa-let-7g-5p hsa-miR-378a-5p hsa-miR-6806-5p hsa-miR-186-5p hsa-miR-6073 hsa-miR-1281 hsa-miR-148b-3p hsa-miR-3150a-3p hsa-miR-4326 hsa-miR-152-3p
hsa-miR-223-3p hsa-miR-4772-3p hsa-miR-326 hsa-miR-4488 hsa-miR-1290 hsa-miR-8055 hsa-miR-4651 hsa-miR-6825-5p hsa-miR-29a-3p hsa-miR-383-3p hsa-miR-329-3p hsa-miR-1283 hsa-miR-6810-3p hsa-miR-7703 hsa-miR-377-5p hsa-miR-206 hsa-miR-6165 hsa-miR-4760-3p hsa-miR-3613-3p hsa-miR-7855-5p hsa-miR-16-5p hsa-miR-3941 hsa-miR-4279 hsa-miR-1247-3p hsa-miR-6883-5p
hsa-miR-3174 hsa-miR-372-3p hsa-miR-362-3p hsa-miR-6881-3p hsa-miR-6875-5p hsa-miR-497-5p hsa-miR-6731-5p hsa-miR-1202 hsa-miR-4768-3p hsa-miR-6865-3p hsa-miR-4749-5p hsa-miR-3162-3p hsa-miR-1226-3p hsa-miR-6770-5p hsa-miR-3614-3p hsa-miR-483-5p hsa-miR-4779 hsa-miR-6782-5p hsa-miR-4278 hsa-miR-1229-3p hsa-miR-7156-3p hsa-miR-1976 hsa-miR-485-5p hsa-miR-4704-3p hsa-miR-665
hsa-miR-548ah-5p hsa-miR-4781-5p hsa-miR-4423-5p hsa-miR-6864-5p hsa-miR-4325 hsa-miR-7107-5p hsa-miR-15b-5p hsa-miR-197-3p hsa-miR-6086 hsa-miR-6882-5p hsa-miR-1915-3p hsa-miR-6824-5p hsa-miR-6758-3p hsa-miR-4516 hsa-miR-3972 hsa-miR-5006-5p hsa-miR-8085 hsa-miR-4769-3p hsa-miR-6794-5p hsa-miR-7153-3p hsa-miR-510-5p hsa-miR-5681a hsa-miR-6893-5p hsa-miR-4699-3p hsa-miR-1321
hsa-miR-510-3p hsa-miR-644a hsa-miR-6870-5p hsa-miR-518c-5p hsa-miR-651-3p hsa-miR-6133 hsa-miR-500b-3p hsa-miR-34a-5p hsa-miR-4266 hsa-miR-4755-3p hsa-miR-3678-3p hsa-miR-3191-5p hsa-miR-548s hsa-miR-147a hsa-miR-6817-3p hsa-miR-192-5p hsa-miR-371b-5p hsa-miR-1910-5p hsa-miR-571 hsa-miR-202-3p hsa-miR-4716-3p hsa-miR-4272 hsa-miR-6801-3p hsa-miR-224-5p hsa-miR-574-3p
hsa-miR-1910-3p hsa-miR-3168 hsa-miR-335-5p hsa-miR-6130 hsa-miR-373-3p hsa-miR-6515-5p hsa-miR-765 hsa-miR-890 hsa-miR-6817-5p hsa-miR-889-3p hsa-miR-5189-3p hsa-miR-4447 hsa-miR-425-5p hsa-miR-4731-5p hsa-miR-4478 hsa-miR-107 hsa-miR-4433a-3p hsa-miR-4796-3p hsa-let-7e-5p hsa-miR-503-5p hsa-miR-4700-5p hsa-miR-6511b-5p hsa-miR-20b-5p hsa-miR-128-3p hsa-miR-205-5p
hsa-miR-4446-3p hsa-miR-484 hsa-miR-1972 hsa-miR-7111-5p hsa-miR-921 hsa-miR-3177-5p hsa-miR-6722-3p hsa-miR-1228-5p hsa-miR-155-5p hsa-miR-6794-3p hsa-miR-24-3p hsa-miR-4454 hsa-miR-487a-3p hsa-miR-6889-5p hsa-miR-4727-5p hsa-miR-3167 hsa-miR-124-3p hsa-miR-4681 hsa-miR-656-3p hsa-miR-4695-5p hsa-miR-5196-5p hsa-miR-424-5p hsa-miR-6764-3p hsa-miR-17-3p hsa-miR-2682-5p
hsa-miR-30d-5p hsa-miR-4284 hsa-miR-877-3p hsa-miR-711 hsa-miR-650 hsa-miR-4667-3p hsa-miR-15a-5p hsa-miR-30b-5p hsa-miR-525-5p hsa-miR-1912-3p hsa-miR-6891-3p hsa-miR-6721-5p hsa-miR-512-5p hsa-miR-4293 hsa-miR-19b-3p hsa-miR-6837-3p hsa-miR-520a-5p hsa-miR-4524a-5p hsa-miR-4706 hsa-miR-5590-3p hsa-miR-7845-5p hsa-miR-181c-5p hsa-miR-17-5p hsa-miR-449c-5p hsa-miR-511-3p
hsa-miR-195-3p hsa-miR-502-5p hsa-miR-663a hsa-miR-4259 hsa-miR-6758-5p hsa-miR-6780a-3p hsa-miR-3976 hsa-miR-6790-3p hsa-miR-6516-5p hsa-miR-3609 hsa-miR-103a-3p hsa-miR-654-5p hsa-miR-6784-3p hsa-miR-1-3p hsa-miR-5698 hsa-miR-499b-5p hsa-miR-4661-3p hsa-miR-582-5p hsa-miR-4434 hsa-miR-302f hsa-miR-3187-3p hsa-miR-6808-5p hsa-miR-3121-5p hsa-miR-219b-3p hsa-miR-1252-5p
hsa-miR-7154-5p hsa-miR-4667-5p hsa-miR-1184 hsa-miR-498-5p hsa-miR-31-5p hsa-miR-7106-5p hsa-miR-4784 hsa-miR-3152-3p hsa-miR-210-5p hsa-miR-4656 hsa-miR-6822-5p hsa-miR-613 hsa-miR-181a-5p hsa-miR-485-3p hsa-miR-371a-5p hsa-miR-574-5p hsa-miR-509-3-5p hsa-miR-3620-3p hsa-miR-26b-5p hsa-miR-193b-3p hsa-miR-4722-5p hsa-miR-4262 hsa-miR-922 hsa-let-7c-5p hsa-miR-4524b-5p
hsa-miR-649 hsa-miR-4672 hsa-miR-5010-5p hsa-miR-30a-5p hsa-miR-6763-5p hsa-miR-603 hsa-miR-4780 hsa-miR-4728-5p hsa-miR-519a-3p hsa-miR-7851-3p hsa-miR-6873-3p hsa-miR-221-3p hsa-let-7d-5p hsa-miR-3612 hsa-miR-1275 hsa-miR-466 hsa-miR-6836-5p hsa-miR-4525 hsa-miR-3130-3p hsa-miR-6131 hsa-miR-4533 hsa-miR-199a-3p hsa-miR-455-3p hsa-miR-5004-3p hsa-miR-501-5p
hsa-miR-4252 hsa-miR-218-5p hsa-miR-155-3p hsa-miR-6803-5p hsa-miR-5586-3p hsa-miR-625-5p hsa-miR-4666a-5p hsa-miR-1182 hsa-miR-93-5p hsa-miR-222-3p hsa-miR-149-3p hsa-miR-6887-3p hsa-miR-4747-5p hsa-miR-4443 hsa-miR-29a-5p hsa-miR-6873-5p hsa-miR-7850-5p hsa-miR-6750-5p hsa-miR-658 hsa-miR-4500 hsa-miR-3919 hsa-miR-6766-5p hsa-miR-3663-5p hsa-miR-1228-3p hsa-miR-4486
hsa-miR-433-3p hsa-miR-30c-5p hsa-miR-6811-5p hsa-miR-1237-5p hsa-miR-1908-5p hsa-miR-876-5p hsa-miR-98-5p hsa-miR-759 hsa-miR-7110-3p hsa-miR-101-3p hsa-miR-8057 hsa-miR-106a-5p hsa-miR-25-5p hsa-miR-6856-5p hsa-miR-544a hsa-miR-1304-3p hsa-miR-4697-5p hsa-miR-646 hsa-miR-6797-5p hsa-miR-6764-5p hsa-miR-6767-3p hsa-miR-6843-3p hsa-miR-4485-5p hsa-miR-7151-5p hsa-miR-873-5p
hsa-miR-6848-5p hsa-miR-1343-5p hsa-miR-1909-3p hsa-miR-106b-5p hsa-miR-1286 hsa-miR-543 hsa-miR-4257 hsa-miR-5703 hsa-miR-3929 hsa-miR-4472 hsa-miR-18a-3p hsa-miR-342-3p hsa-miR-616-5p hsa-miR-509-5p hsa-miR-6852-5p hsa-miR-99a-3p hsa-miR-4701-5p hsa-miR-6504-3p hsa-miR-4282 hsa-miR-6761-5p hsa-miR-381-3p hsa-miR-4723-5p hsa-miR-4781-3p hsa-miR-3928-3p hsa-miR-6511a-5p
hsa-miR-940 hsa-miR-6072 hsa-miR-6838-5p hsa-miR-153-3p hsa-miR-330-5p hsa-miR-5683 hsa-miR-148a-3p hsa-miR-3179 hsa-miR-371a-3p hsa-miR-4668-3p hsa-miR-7162-3p hsa-miR-3154 hsa-miR-367-5p hsa-miR-3116 hsa-miR-324-3p hsa-miR-130b-3p hsa-miR-3911 hsa-miR-7109-5p hsa-miR-1208 hsa-miR-6769a-5p hsa-let-7a-5p hsa-miR-7154-3p hsa-let-7b-5p hsa-miR-4458 hsa-miR-1911-5p
hsa-miR-3659 hsa-miR-6129 hsa-miR-4317 hsa-miR-7111-3p hsa-miR-1827 hsa-miR-4254 hsa-miR-6862-3p hsa-miR-3074-5p hsa-miR-4658 hsa-miR-2861 hsa-miR-8485 hsa-miR-6778-3p hsa-miR-3150b-3p hsa-miR-4716-5p hsa-miR-1249-5p hsa-miR-92a-3p hsa-miR-3158-5p hsa-miR-372-5p hsa-miR-6789-5p hsa-miR-30e-5p hsa-miR-4468 hsa-miR-8064 hsa-miR-6884-5p hsa-miR-423-3p hsa-miR-6824-3p
hsa-let-7i-5p hsa-miR-4790-3p hsa-miR-519b-3p hsa-miR-4678 hsa-miR-6785-5p hsa-miR-744-3p hsa-miR-4450 hsa-miR-331-3p hsa-let-7f-5p hsa-miR-4649-3p hsa-miR-615-3p hsa-miR-4739 hsa-miR-6090 hsa-miR-6125 hsa-miR-34b-5p hsa-miR-377-3p hsa-miR-6748-5p hsa-miR-6499-3p hsa-miR-5186 hsa-miR-9-5p hsa-miR-4505 hsa-miR-4418 hsa-miR-608 hsa-miR-6751-5p hsa-miR-1287-3p
hsa-miR-3175 hsa-miR-376a-5p hsa-miR-181b-5p hsa-miR-3691-3p hsa-miR-8089 hsa-miR-548p hsa-miR-4294 hsa-miR-526b-3p hsa-miR-3123 hsa-miR-7977 hsa-miR-6805-5p hsa-miR-6127 hsa-miR-6777-5p hsa-miR-7-5p hsa-miR-92a-2-5p hsa-miR-193a-5p hsa-miR-670-3p hsa-miR-6501-3p hsa-miR-539-3p hsa-miR-3121-3p hsa-miR-140-3p hsa-miR-1205 hsa-miR-519c-3p hsa-miR-5787 hsa-miR-2467-3p
hsa-miR-4665-5p hsa-miR-6821-3p hsa-miR-7152-5p hsa-miR-1295b-5p hsa-miR-373-5p hsa-miR-95-5p hsa-miR-6760-3p hsa-miR-519d-3p hsa-miR-541-3p hsa-miR-6790-5p hsa-miR-20a-5p hsa-miR-6771-3p hsa-miR-939-5p hsa-miR-6769b-5p hsa-miR-133a-3p hsa-miR-624-5p hsa-miR-21-5p hsa-miR-1303 hsa-miR-19a-3p hsa-miR-181d-5p hsa-miR-4756-5p hsa-miR-4536-5p hsa-miR-6501-5p hsa-miR-142-5p hsa-miR-3664-3p
hsa-miR-767-5p hsa-miR-5007-3p hsa-miR-346 hsa-miR-885-5p hsa-miR-4510 hsa-miR-6869-5p hsa-miR-6890-3p hsa-miR-3126-5p hsa-miR-493-3p hsa-miR-4802-5p hsa-miR-4469 hsa-miR-6878-5p hsa-miR-1238-3p hsa-miR-4435 hsa-miR-382-5p hsa-miR-6132 hsa-miR-6848-3p hsa-miR-5697
